Organism: Rattus norvegicus
Source: Gene Ontology annotations
Aspect: biological process
Evidence codes: IEA electronic annotation; ISO sequence orthology

Genes annotated directly (4):
- Pitpnm2 (phosphatidylinositol transfer protein, membrane-associated 2): involved in, IEA; ISO
- Dgkh (diacylglycerol kinase, eta): involved in, IEA; ISO
- Pitpnm1 (phosphatidylinositol transfer protein, membrane-associated 1): involved in, ISO
- Plch2 (phospholipase C, eta 2): involved in, IEA; ISO

GO term: positive regulation of 1-phosphatidyl-1D-myo-inositol 4,5-bisphosphate biosynthetic process
Any process that activates or increases the frequency, rate or extent of 1-phosphatidyl-1D-myo-inositol 4,5-bisphosphate biosynthetic process.
Identifier: GO:1902648
Synonyms: positive regulation of 1-phosphatidyl-1D-myo-inositol 4,5-bisphosphate anabolism; positive regulation of 1-phosphatidyl-1D-myo-inositol 4,5-bisphosphate biosynthesis; positive regulation of 1-phosphatidyl-1D-myo-inositol 4,5-bisphosphate formation; positive regulation of 1-phosphatidyl-1D-myo-inositol 4,5-bisphosphate synthesis; up regulation of 1-phosphatidyl-1D-myo-inositol 4,5-bisphosphate anabolism; up regulation of 1-phosphatidyl-1D-myo-inositol 4,5-bisphosphate biosynthesis
Parent terms: is a positive regulation of phospholipid biosynthetic process; is a regulation of 1-phosphatidyl-1D-myo-inositol 4,5-bisphosphate biosynthetic process
Regulates: positively regulates 1-phosphatidyl-1D-myo-inositol 4,5-bisphosphate biosynthetic process
